# Lung Diseases, Interstitial

Organism: Homo sapiens
Source: DisGeNET, curated associations
Class: Disease or Syndrome

Associated genes (4):
- SFTPC (surfactant protein C): score 0.50; GENOMICS_ENGLAND; 1 papers
- COPA (coat protein complex I subunit alpha): score 0.42; CTD; 1 papers
- FARSB (phenylalanyl-tRNA synthetase subunit beta): score 0.42; GENOMICS_ENGLAND; 1 papers
- SOD2 (superoxide dismutase 2): score 0.30; CTD; 1 papers

UMLS: C0206062
